Organism: Homo sapiens
Source: CellMarker 2.0
Tissue: Esophagus
Condition: Esophageal adenocarcinoma

Marker genes (1):
- FOXP3 (forkhead box P3): experiment (PMID 33290281)

Cell type: Regulatory T(Treg) cell, Esophagus, Esophageal adenocarcinoma
Cell Ontology: CL:0000815
Papers: Immune determinants of Barrett's progression to esophageal adenocarcinoma. JCI insight 2020 (PMID 33290281)
